BAZ2A
Homo sapiens, miEAA, NPInter mature

microRNAs (174):
hsa-miR-100-3p, hsa-miR-101-3p, hsa-miR-103a-2-5p, hsa-miR-107, hsa-miR-1180-3p, hsa-miR-1207-3p, hsa-miR-1225-3p, hsa-miR-1255a, hsa-miR-1255b-5p, hsa-miR-125a-3p, hsa-miR-125b-1-3p, hsa-miR-125b-5p, hsa-miR-126-3p, hsa-miR-1268a, hsa-miR-1304-5p, hsa-miR-1305, hsa-miR-1306-3p, hsa-miR-130a-3p, hsa-miR-130b-3p, hsa-miR-1323, hsa-miR-137-3p, hsa-miR-138-2-3p, hsa-miR-139-3p, hsa-miR-142-3p, hsa-miR-145-3p,
hsa-miR-146a-3p, hsa-miR-148a-3p, hsa-miR-148b-3p, hsa-miR-149-3p, hsa-miR-152-3p, hsa-miR-153-3p, hsa-miR-15a-3p, hsa-miR-15b-3p, hsa-miR-16-1-3p, hsa-miR-16-2-3p, hsa-miR-181a-3p, hsa-miR-181b-5p, hsa-miR-181c-3p, hsa-miR-181d-5p, hsa-miR-185-3p, hsa-miR-188-3p, hsa-miR-1909-3p, hsa-miR-193a-3p, hsa-miR-193b-3p, hsa-miR-195-3p, hsa-miR-199a-3p, hsa-miR-199b-3p, hsa-miR-204-5p, hsa-miR-2052, hsa-miR-211-5p,
hsa-miR-2114-3p, hsa-miR-212-5p, hsa-miR-216a-3p, hsa-miR-216b-5p, hsa-miR-223-3p, hsa-miR-224-3p, hsa-miR-2277-3p, hsa-miR-23a-3p, hsa-miR-25-3p, hsa-miR-27a-3p, hsa-miR-27b-3p, hsa-miR-296-3p, hsa-miR-298, hsa-miR-29b-1-5p, hsa-miR-29b-2-5p, hsa-miR-301a-3p, hsa-miR-301b-3p, hsa-miR-3065-3p, hsa-miR-30b-3p, hsa-miR-3129-5p, hsa-miR-3145-3p, hsa-miR-3154, hsa-miR-3163, hsa-miR-3179, hsa-miR-3184-3p,
hsa-miR-3184-5p, hsa-miR-3192-5p, hsa-miR-3199, hsa-miR-32-3p, hsa-miR-3202, hsa-miR-323b-3p, hsa-miR-324-3p, hsa-miR-328-3p, hsa-miR-340-3p, hsa-miR-34a-3p, hsa-miR-34c-3p, hsa-miR-34c-5p, hsa-miR-362-5p, hsa-miR-363-3p, hsa-miR-3666, hsa-miR-367-3p, hsa-miR-370-3p, hsa-miR-371a-3p, hsa-miR-373-3p, hsa-miR-374a-3p, hsa-miR-374b-3p, hsa-miR-376c-3p, hsa-miR-377-3p, hsa-miR-384, hsa-miR-410-3p,
hsa-miR-423-3p, hsa-miR-423-5p, hsa-miR-424-3p, hsa-miR-425-5p, hsa-miR-4261, hsa-miR-4262, hsa-miR-4263, hsa-miR-4272, hsa-miR-4277, hsa-miR-4291, hsa-miR-4295, hsa-miR-4305, hsa-miR-4306, hsa-miR-4319, hsa-miR-4325, hsa-miR-448, hsa-miR-449a, hsa-miR-449b-3p, hsa-miR-4500, hsa-miR-454-3p, hsa-miR-4644, hsa-miR-485-3p, hsa-miR-486-3p, hsa-miR-491-3p, hsa-miR-497-3p,
hsa-miR-499a-3p, hsa-miR-509-3p, hsa-miR-511-5p, hsa-miR-512-3p, hsa-miR-513c-5p, hsa-miR-514b-3p, hsa-miR-520g-3p, hsa-miR-520h, hsa-miR-544b, hsa-miR-548a-3p, hsa-miR-548b-3p, hsa-miR-548c-3p, hsa-miR-548d-3p, hsa-miR-548e-3p, hsa-miR-548f-3p, hsa-miR-548j-5p, hsa-miR-548n, hsa-miR-548o-3p, hsa-miR-548p, hsa-miR-548t-5p, hsa-miR-5590-3p, hsa-miR-561-3p, hsa-miR-570-3p, hsa-miR-577, hsa-miR-586,
hsa-miR-590-3p, hsa-miR-607, hsa-miR-608, hsa-miR-616-3p, hsa-miR-618, hsa-miR-622, hsa-miR-625-3p, hsa-miR-637, hsa-miR-640, hsa-miR-665, hsa-miR-670-5p, hsa-miR-6838-5p, hsa-miR-6866-3p, hsa-miR-6884-5p, hsa-miR-744-3p, hsa-miR-759, hsa-miR-877-3p, hsa-miR-888-3p, hsa-miR-924, hsa-miR-92a-1-5p, hsa-miR-92b-3p, hsa-miR-93-3p, hsa-miR-99a-3p, hsa-miR-99b-3p
